Organism: Homo sapiens
Source: Harmonizome dataset GeneRIF Biological Term Annotations
Set type: biological term
Association: gene-biological term associations from literature-supported statements describing functions of genes
Measurement: association by literature curation

Genes (59):
CETN2 DEAF1 CTNND1 FSHR ABI1 RAC1 CDKN2A TLR3 LRRK2 CD40 ARHGAP30 PACSIN2 KDM6A RHOU BIRC5 HIP1 SSX2IP TRIL BICD1 F2R GSK3A FYRD1 CDCA8 CTNNBIP1 PIK3CG
SSX2 NUP98 THAP5 ZBTB17 USP47 PTF1A MAP3K1 SOX10 APPL1 ABRAXAS2 TNFRSF13C CYFIP2 LRRFIP2 POC5 IGBP1 PRMT5 PRKN SRC C1QBP CKAP4 MMP9 BRCA1 HGS MDM2 GSK3B
ID1 NMI RIOK1 ZYX CLNS1A DICER1 MAP1B TRAF2 MTOR

Gene list: interactor
